Organism: Danio rerio
Source: Gene Ontology annotations
Aspect: biological process
Evidence codes: IMP mutant phenotype

Genes annotated directly (4):
- clrn2 (clarin 2): acts upstream of or within, IMP PMID:33496845
- grxcr1a (glutaredoxin and cysteine rich domain containing 1 a): acts upstream of or within, IMP PMID:30380418
- ush1c (Usher syndrome 1C): acts upstream of or within, IMP PMID:30380418
- ush1ga (Usher syndrome 1Ga (autosomal recessive)): acts upstream of or within, IMP PMID:30380418

Further genes annotated to more specific terms (4):
cdh2 foxj1b pacsin1b pdzd7b

GO term: auditory receptor cell morphogenesis
Any process that alters the size or shape of an auditory receptor cell.
Identifier: GO:0002093
Parent terms: is a embryonic morphogenesis; is a cell morphogenesis involved in neuron differentiation; part of inner ear morphogenesis; part of auditory receptor cell development
Child terms with annotated genes: auditory receptor cell stereocilium organization (4)
